Organism: Homo sapiens
Source: Harmonizome dataset GeneSigDB Published Gene Signatures (part 1 of 2)
Set type: PubMedID
Association: gene-PubMedID associations by PubMedID of publication reporting gene signature
Measurement: association by data aggregation

Genes (4545):
ADAMTS13, IFNA1, CIDEB, CADM4, RSPH6A, BTBD9, IGHV3-23, PSMD6, PCDHA7, TRBV6-1, FXYD5, COLGALT1, VEGFB, SPATA3, CD163, HLA-DQA2, IGHVIII-76-1, DUSP22, PSMC6, NPY5R, ORM1, LILRB3, TMX1, TRBV8-2, WNT5A,
TRBV7-7, PYDC1, NRXN1, IGKV1D-39, C4B, IGLV3-4, DSG2, RIPK3, GCH1, FKBP5, MMP3, ADORA1, MAPK1, WWP1, IFNA21, MCF2, SCRIB, IGSF10, IGLVIV-64, TAL2, COL2A1, IGLCOR22-1, RYR2, RND3, LILRB1,
CARD18, COL1A2, TPBG, CNMD, TTYH1, SIX4, IGKV2-10, KCNMA1, DDOST, CCR7, IGLV3-19, TP63, SELP, IGHJ1, TICAM1, FOXN1, TRBV25-1, BICD2, BOK, ITGB4, TRBV7-8, CCL26, AMH, CD244, RB1,
CDK4, EXTL1, CCL11, RNF41, NIPBL, IGKV7-3, HCG9, BMPR1B, ZFYVE16, RAB26, GLYATL1, DGKD, ADGRV1, FGFR1, ETS1, STXBP5L, IGHG2, RASSF5, HCG4P7, RPS6KA6, ALDH1A2, GDF11, STEAP3, SRPX2, PRG2,
TAOK2, PIWIL2, CALCA, DEFB118, TMEM102, IGHV3-54, HRH4, TP53AIP1, HIF1A, SATB1, IGHD5-5, MYOD1, SOAT2, BUB1, IGKV1-12, TRAF6, KIFAP3, CCM2, SLC25A6, DDAH2, CLCN5, SGPP1, BAK1, DSG3, SGMS1,
EI24, PSMB2, TNNT3, ERAP2, DNAJB6, SCG2, RHOH, ZNF3, SLFN12L, TIAL1, UBR1, CNTROB, AKT1, SWAP70, LTC4S, RPS6KA5, BCL10, GCNT2, PDCD6, LYST, PRKCI, ADRB3, RB1CC1, KIT, OSR1,
GAP43, PCDHA5, CD1D, ITIH4, DDX20, TLX2, BAG3, RRM2B, SLA2, TRBV6-9, CSF3R, BYSL, PLEKHA1, TNFSF14, RALBP1, HLA-E, RPS3, AIMP2, TEK, IFNG, IGLC3, MKNK1, CHST4, CCL4, RIMS1,
TLR10, FXR1, PKP1, HTR2B, LITAF, ITGA9, ROM1, BIN1, PTPRH, FCHSD1, RIN3, PCSK1, C1QC, IGHVIII-2-1, IGKV2D-29, MALT1, PSMD12, HLA-C, IGF2BP3, TNNC2, NUAK2, MCF2L, EYA1, ARHGAP45, CAMK2G,
CEACAM7, RAB7A, BCL2L11, CKAP2, THYN1, DNASE2, ITGA8, SOS2, NPHS1, C3AR1, CRH, TCIM, C1D, APIP, COL11A2, SERPINE1, FCAR, TLR7, TCF21, PSMB7, ADGRG1, CD99, SPG21, LAMB1, HDAC9,
ELP1, MMD2, RAB4A, IRF8, OSM, PSMD10P3, RHOT2, DEFB107A, IGLV3-6, TRAV8-1, FKBP9, MICB, IFT46, DGCR6L, IGHV2-70, SIGLEC16, BCL6B, XRCC4, STON2, CTSV, SIK1, TERF1, CD72, IGLJ3, C1QA,
PTGES2, IGLV2-28, XKRX, PCDH15, HLA-DRB8, FCGR1A, MASP1, DGKA, SCARB2, IRGQ, CMTM4, FCRL2, OPHN1, AIMP1P1, XRCC1, CCKAR, CD40LG, PDCD4, SOCS1, TRBV23-1, HLA-DRB7, ITPR2, ZNF287, TAF8, CFHR1,
BAMBI, AKIRIN2, RNF31, OMD, ZFYVE9, HOXA7, PARD3, PRAM1, DEFB131A, KAT5, CNTF, DNM1L, TICAM2, HSP90AB1, SH2D1A, CXCR2P1, CEACAMP2, PSEN1, FAS, IL10RB, LTBP2, GP9, C1QTNF4, ACSL4, TXLNA,
IGHV3-66, PTK7, IGLC1, MSN, IL18BP, LENG1, CHEK2, SCRN1, SMAD7, MLLT3, IGHD7-27, TNFAIP3, CD1C, ADARB1, PYCARD, CHPT1, HCFC1R1, NFKB1, LAMTOR5, PLA2G10, IKZF1, LRP3, CALR, PCSK9, TLN2,
CARD6, SEMA4F, FAM3B, SELE, PCDHAC1, CD276, EPX, CCL20, IGHV3-38, CDH4, COL12A1, ADM, IGHV3-65, LY75, CAVIN2, TARBP2, WNT3A, EFCAB13, HLA-A, CD5L, DGKH, CASP4, PDGFD, FCER2, PSMD14,
CCL3, DEFB108C, ELMO1, RYK, SKI, SERBP1, RSPH4A, CLDN5, PAFAH2, LECT2, IGKV1OR22-1, TRBV23OR9-2, TRGV11, GAPVD1, IGLJ2, TNIK, SGK3, TNFRSF10D, NKX2-3, APBA1, DEFA5, AMTN, IGHA2, CYFIP2, MLLT11,
ARHGEF9, IL36G, TPX2, FPR1, IL1RAPL2, IL9, IL21, C8A, AP3B1, EMC4, RABEP2, RBM15, LGALS12, NEDD9, IGHVII-40-1, BFAR, NEDD4L, IL31, ARHGEF6, PCDHB13, RIPK2, NDN, F11R, PCDHA12, PLEKHF1,
MPZL2, IGHV4-4, LHX4, PTPA, ALX4, ASCL1, CTSL, IGKV1-8, CD19, PPBP, KYNU, THBS3, CD209, IGHVII-15-1, TXNDC5, MAPK14, FNBP1L, ESAM, FCER1G, NUB1, HTT, GATA6, JAKMIP3, ADAM2, TLCD2,
UGT1A1, LMBR1L, CDH17, PPARD, CRLF1, LGI3, CYTH2, STAT6, SQSTM1, CFH, FOXS1, CCR1, ADH5, ARHGAP17, TP53I3, FRZB, NR1H2, TNFSF4, LRP1, MIR548H2, RTCB, HDAC7, PMS2CL, CCL22, IGKV4-1,
TRBC2, BAX, MLF2, HLF, UNC5A, CTNNA1, TRBV6-5, BARHL1, IGHJ4, PRLR, NECTIN3, PCDHA9, IGLV3-10, DEFB108D, FKBP14, NFAT5, IGLV3-15, CYP26C1, TNIP2, BAG1, COL14A1, TG, GSPT1, IL17REL, VCAM1,
IL3, ZC3H8, CEBPA, FSCN3, ANXA3, CTSZ, CNTN6, IGHV1-58, CLEC5A, PSME2P2, HSPA9, MAP3K12, LAT, DEFA8P, RHOA, FASTKD4, C2CD2L, C8B, IGHA1, AZGP1, ANGPT2, EHD4, MARK4, MEN1, PRKCB,
UBE4B, NFATC2, IGHM, ADRM1, PRKDC, IL25, ARHGAP4, RNF128, BAG4, BAG6, STAR, AJUBA, ABL1, ANGPT4, IGLVI-42, CACNA1G, CD101, DEFB122, TRBV24-1, NLGN4X, PERP, CCR10, OPCML, DEFA3, RTL1,
ENPP2, CAP1, PCDH12, RNASE2, FCGR3B, DEFB133, JAK2, CARD10, DOCK7, ICOS, IGHV4-61, WNT7A, ZBTB16, ALCAM, STX1A, NINJ2, HMGB1, RAB27A, CIAPIN1, C5, CLDN14, CD84, CPS1, TRBV6-6, HDAC2,
BCAP29, STAT3, S100A7, C1R, BIK, PCDHGA1, IGLV7-46, HDAC4, MAPK8, UCN, CD1A, MLLT1, IGHV1-8, TRGC2, FCGR2B, PCDHA6, AGPAT1, GDF10, CLDN20, IFITM1, INCENP, GAB4, NDFIP1, CCL14, OSCAR,
IFNL3, KCNH8, FOSL1, IGLV2-18, IL3RA, FAN1, MRTFA, APBB1, DEFB126, AKR1C3, POC1B, SLC75A1, TAFA3, PCDHA3, DEFB130A, IGHV3-60, CTNNBL1, SOCS4, GCSAM, NLRC3, CDH23, FSCN1, PCDHGA6, CSF1R, VPS33A,
HAPLN3, BCLAF1, JAM2, DEFB106A, CD226, PLAUR, RPS6, PAFAH1B2, EAF2, LALBA, INS, FASTKD1, LRRC17, DEFB103B, TRIM69, IFNA17, POLB, TRBV30, MFGE8, ATG5, SLFN12, IGLV5-37, NFAM1, SLFN14, CDH7,
LRP2, IGLV2-33, IL21R, IGKV6D-41, ING4, DNM1, BMP5, DEPTOR, SGK1, HLA-U, ATL1, TRAV9-1, IGLV3-27, DEDD2, GLYATL1P4, ORM2, CCAR1, UNC13D, KLRG1, CHRNA7, FPR3, FGF4, TOPORS, DHODH, NELFCD,
ADD3, POLR3C, DCDC2, IL12A, SMARCD2, C2, CD1E, ADIG, PTCRA, CALM1, NBN, IGKV1D-8, POLR3A, TRAF4, LSM14B, SOCS6, PSMA3, ITGA4, VDAC1, NDUFA13, ABCA7, CCL21, SDF2, VTI1B, SEPTIN4,
COMMD7, TLR5, ADAD1, RHCE, SLC71A2, LRP6, NINJ1, HAND2, TRBV2, CD151, PMAIP1, ACTN4, ERBB4, IGLV1-41, FKBP8, ERCC1, UNC5B, GDF3, PODXL, IFNAR2, ILKAP, PIGR, CIB2, PGM5, SCN2A,
COL18A1, IGHV6-1, AKAP17A, AATF, CASP7, CD180, RGMB, RXFP2, GPX1, IGLVIV-65, LY86, RHOB, TAPBP, LY6D, PSMD13, HES5, MKKS, MAOB, CRIPTO3, PFKFB1, WWP2, TRBVB, PTPRT, MLH1, AMPH,
CORO1A, CHD7, TLE5, GLI2, CLDN6, DEFB108E, ISLR2, HCAR2, PCDHB10, FOXP3, BCL7C, LMO7, PSMF1, CXCL5, IGHV3-53, IFT140, EHD2, C1QTNF6, PRKAB1, PPIL3, FASTKD3, VAV2, DCUN1D3, ITGA3, IGLL1,
FLI1, THPO, PLSCR1, RPL22, GREM1, USP17L3, PCDHB2, BARD1, IGHV2-5, PRRC2B, CDKN1C, TRBV27, MB, CAT, ACTN1, INPPL1, PCDH19, SPACA4, SERPINA7, RACGAP1, FBF1, PIDD1, CMTM2, EEF1E1, BMP1,
MADD, SFRP2, CTSF, IGLC6, IGKV3-34, ICAM3, DAP3, KLRC2, GCLM, TRBV26, PRKACB, IGLV2-23, BLACE, GAB2, TNFRSF19, CD40, ITK, NAIF1, TSC2, PCDHGB1, IGHV3-47, PRKCH, LAG3, FMO1, PRKAA2,
SNPH, CLDN7, PTGDR, IGHV4-39, TRBV6-4, DBH, HRK, ASB1, FEM1B, SLC1A2, RORA, IGHV3-29, TRGJP, GREM2, NGFR, SIGLEC10, TIMP2, FGF2, IGLV5-48, NF2, FAIM2, IFNA7, AVP, TNC, LY6K,
CPLX2, KIF13B, AGPAT2, FCGR1CP, LAIR2, SST, TNFSF9, LRP10, FANCE, CLEC4A, PCSK5, STXBP2, APAF1, APLP1, RPSA, FASTK, SLC5A2, DEFB104B, FBLIM1, HGF, HLA-DQB2, ICA1, TXNIP, IFT52, PLA2G1B,
IL2RA, SIPA1, ZFAND5, IFT88, SIAH1, IFNA2, DNAJB2, SLIT2, CEACAMP6, DOCK3, NR1H3, IGHD1-20, IL1R1, SGK2, DEFB105A, PCDH10, FANCI, LRSAM1, RFX5, DMBT1, GAL, PDGFA, P2RX1, EDN1, TRBV22-1,
TNFRSF1A, IFT74, OXSR1, IL4, IGHV1OR21-1, GDNF, ERN1, CMAS, SCFD1, ERC1, KRT1, IGHMBP2, DDX39B, EPB41L5, EGLN3, IGKV2-30, SCAMP3, TRBVA, ZC3H12A, IFT20, FANCC, DEFB108B, IGHVII-78-1, SLC5A8, PRKD1,
CEBPE, GNAI2, PPIC, PATZ1, TLR9, KAT8, FSHB, EREG, PPP2R1A, SLC5A11, PPP1R17, UNC13A, CFB, RUNX3, IGLVIV-53, IGLV7-43, FCRL6, PACSIN2, GFRAL, RSPH3, MYD88, M6PR, PBX2, TUBB, FOXD4L1,
NRTN, PRSS2, TSPO, RRAD, IGHJ3P, FCRLA, EDIL3, GHSR, ACVRL1, NOS2, ARHGEF11, RAB34, TRBJ2-7, TAX1BP1, CD3D, NOXO1, GAGE1, PTGR2, IGHG3, TRAV5, NCF2, DOCK10, SIGLEC9, BLOC1S1, FCN3,
CXCR5, RARA, BMP4, SEMA3C, IGKV2D-38, CLEC10A, TNFRSF21, TAPBPL, STK17B, GDF7, PPFIBP1, OVOL2, NAMPT, HAPLN4, IGLV9-49, GIPC1, ARHGDIB, IGHV8-51-1, CLDN17, PTGER4P2-CDK2AP2P2, KMT2A, NLGN4Y, ELANE, BLK, IGSF9B,
PSMG3, GULP1, PCDHB15, CD38, PCDH20, RAB11FIP3, RAB11FIP4, NFE2L2, ADAM20P1, IGHV3-73, IGHD1-14, HAPLN1, PACSIN3, EGFL6, VSIG1, ARHGEF12, THOC1, HOOK2, TRAC, CSF2RA, ALX3, MSH6, FURIN, WAS, MMD,
PVRIG, RAPGEF4, SPAST, CD68, IGLV2-8, BEX3, IGKV1D-35, RIN2, RARB, TRIM33, IKBKGP1, DLX1, AANAT, IGHVIII-67-4, RUBCN, PCDH9, USP9X, TRGV3, ABL2, IGHG1, RAMP3, DNER, IFIT3, NRG1, FERMT3,
FIS1, IGHD1-26, IGHD2-15, ZNF675, SELPLG, PLAT, NECAP2, IER3, EPHA3, RFX4, IGSF1, CD37, SEPTIN7, WSCD2, NLRC5, CD109, SPON1, FREM3, LIF, RPS6KA3, SLK, FKBPL, CSF2RB, ULBP3, TNFRSF10A,
IL17C, TAL1, VEGFD, HLA-DQA1, HPX, IGKV1D-33, CHUK, SNRK, RAD9A, NLRP2, TMEM229A, IRAK1, ATF5, LILRA2, MCTS1, RFX6, SLAMF7, PAX3, SEMA3G, IGKV2OR22-4, HOXA5, NPM1, DCBLD1, IL22RA2, DEFA6,
NCK1, KIR3DL3, DSCAM, PEAR1, TP53, TIPARP, TULP1, TRAV8-2, ACTN3, CUTA, IGLV5-52, BCL2L13, IL17B, CUZD1, CIDEA, PODXL2, FAF1, IGLC5, TRBV25OR9-2, IGHD4-4, SLC11A1, SPINK5, ID1, DUSP6, CYP27B1,
IGLV3-32, PRAME, KLHL6, IGLVV-58, MAS1, NPNT, SDF2L1, CXADR, CPLX3, EXOC7, IGLVI-68, MAPK9, CXCL3, MRPS30, MAEA, TLX3, C1QL1, ADRA1A, SAP30BP, ASNS, COLGALT2, OBSCN, ITGB1BP2, PSMG1, JAK1,
LY6G5C, TRGV2, TRBV5-2, AGK, NFKBIZ, CASP8AP2, MMRN1, LRRN2, FRK, DEFB119, INHBB, CNTN5, UBQLN1, RAB3A, THEMIS, XKR5, POLR3D, ILDR2, ZNF443, ZWILCH, FOXP1, CECR2, TRBV7-6, CTSG, CLEC4M,
IFITM5, COL1A1, PDCD1LG2, PKN2, SNAP91, HAVCR1, IGKV2OR22-3, KEL, DEFB135, SNAP23, PRG3, ADAT3, PSMD4, DGKZ, RS1, IGHV3-19, RAB11A, IGKV2D-40, ABCG1, IL18RAP, EPOR, EBF2, DBNL, DEFT1P2, SCARF2,
C4BPA, SH3PXD2B, IGHV3-57, TRAF2, BST1, FOXO3, CLCA2, LTB, AURKB, CILK1, RPS6KA4, IZUMO1, MYO6, IGHVII-26-2, RPS6KA1, PSENEN, LYL1, NTM, BBS4, TFAP4, BAG2, CUL1, STON1, IGKV2-38, LAMC3,
MSH3, SEMA4B, FXN, NOD1, PRKCE, TRAF3IP2, HLA-J, RTN4, ABCB9, DPF2, CXCL13, SIVA1, IL17D, IFIT6P, IGHV3-37, TRAV10, MADCAM1, BAALC, CTSE, MARCHF3, LTN1, SFTPD, CD27, FGD1, FCF1,
CBLL1, PRKAR1B, PRUNE2, PRODH, AMOT, COL8A1, TRGV4, PRC1, FCN1, CR1L, CDIP1, TIGIT, CTBP2, C1QTNF8, SERPING1, MS4A1, LTA, FAT3, YKT6, JAML, IGKV3D-7, PRKCSH, POLR3F, HSPA5, FGB,
AURKC, ZEB1, MRGPRX1, JCHAINP1, SLFN11, CCL19, FLVCR1, MNT, IGHVII-46-1, DLEU2, HASPIN, LNP1, POPDC1, TXNDC17, AKAP11, IRF2BP2, TRAP1, SCD5, PLEKHG2, IGFALS, IGLV3-24, TESC, NCS1, LILRA3, SLC1A1,
PTGIS, NEFL, DLEU2L, IGKV3D-31, PSMD10P1, FYB1, C1S, PTPRU, IGHV3-21, SON, MTCH1, HRH1, TCTA, CD99L2, CRLF3, IGKV1D-43, P2RX4, TWIST1, IRF4, SDCBP, NRXN2, IL31RA, IFNA16, SH3BP4, NQO1,
IGHVII-65-1, IFNA5, ILF2, IGLJ4, IFNA6, LILRA5, TCF7, TRAV12-2, HCG14, ACE, CASS4, SYT9, EDAR, AMBP, IRAK3, IRF6, SERPINA1, SSPOP, DNAJB13, TRGJ1, EGF, ACTN2, ZC3H15, SNAP29, SEM1,
XRCC5, PRF1, PSMD10, HPRT1, CDKN2B, PTPN13, IGKV3D-15, IL36B, IGLV3-17, SCGB1A1, PSME4, TOX, DEFB124, ALDOC, BCL2L12, MUC4, ELF1, FLOT2, TNFSF15, CD58, MAP3K4, F2RL3, IGHV3-71, UNC13B, XKR6,
S1PR1, PTGS2, XKR8, PCDHA10, HOXA13, PSMC2, OLFM4, WNT4, ITGB8, DCN, ANGPTL1, DRD1, CHST10, GADD45A, HSPG2, IGLV3-9, HCG20, SLC1A3, GYPB, SENP1, CD8A, LAMA2, SKOR2, BMP8A, TRBV24OR9-2,
DNASE1L3, PCDH11X, CLDN12, TOM1, MARK1, VSIG2, IGLV3-26, C3P1, CD274, PPP2R5C, TRBJ2-4, TPT1, LRIT3, IGSF8, CEACAM18, CEACAMP3, HCG21, CERKL, HINT2, ID2, GLI3, DEDD, TONSL, SIX1, TRIP12,
CMC4, DEFB109B, ERBB2, TBX21, IGHD2-8, POU4F3, PARVG, FAIM, FCRL4, IGKJ4, IL10, TGFBR3, TGFBI, BMP15, POLL, ANGPT1, HLA-H, CFP, IGHV1-18, AIFM3, COL24A1, NFE2L1, BCL9, RAB3B, IRF3,
UBASH3A, IL11, FANCA, LTBP1, DCTN3, TCL1A, EFS, IGLV2-11, HIPK2, IGHD3-10, TP53BP2, KIRREL2, BTC, IGHV3-32, BIRC2, CNTFR, QTGAL, TRAF3, TRO, ZC3HC1, IGF2BP1, LCN2, PAX4, PCDHA8, SEMA7A,
LTK, UGT1A10, TLR3, MYH10, CD300LD, IGLV1-40, TNFRSF13C, SIRPG, GRID2, SMNDC1, PBX1, FAM215A, MFAP4, IGDCC4, CTSL3P, SLC2A4, IGLJ1, IGKV1-39, FUT3, THY1, RRAGC, AREG, DEFB129, TNFRSF1B, IGHD1-1,
LYAR, PATL1, CYP1A1, ONECUT2, PTEN, CNTNAP3, TIAM2, TARM1, SNX1, NEIL3, PSMD8, THEMIS2, GFUS, FOXD2, CSNK2B, SOS1, TIMP4, IGLVVI-25-1, DPT, FGF1, GP6, POLR2G, TBK1, ARHGEF16, PHIP,
PCDH8, CPLX1, ANTXR1, AVPR1B, IGHVII-20-1, NUSAP1, TNFAIP2, FUT4, LEPROTL1, IFIT5, PSMA8, PCDHB14, NT5E, FAM234A, ISG20, GRK5, SYNJ1, HLA-DRB9, PCDHGC4, CDON, DEFB134, COL21A1, IGHV3-41, ISLR, SELL,
CRYAB, ITGBL1, SMAD4, CEACAM22P, MR1, IL37, TXK, S100A14, ALDOB, CLDN22, HFE, WNT5B, TRIM39, NECAP1, AQP2, SLC13A2, MAP4K3, CDHR4, CD300A, ZEB2, YWHAG, RXRA, ITPR1, DOCK5, TLX1,
RAG1, CXCL14, MAVS, RPL11, HRH2, CXCL16, CYP26A1, CD6, TLR1, EGOT, PPIL2, PTCD2, ALDH6A1, IGLVI-63, DSC1, PDGFRA, ABCA5, IL12B, NPHP4, SERPINB2, UBE2B, FGF19, GYPE, NLRP1, PDLIM5,
LAMB3, REG3G, DIAPH2, BIRC3, IFNWP2, HCFC1, SLC50A1, PLD1, FEZ1, PIM2, NISCH, STK38, NOG, PLXNA3, AIRE, IK, IL13RA2, AKAP4, PDGFC, ADNP, DEFB114, NELL2, AEN, CRTAM, CNTN1,
CASP3, IGFN1, IGKV1-37, FGD3, NKD2, RFX1, DOCK1, GNRH1, RPS6KB1, PCDHGB6, BLOC1S2, CDC42SE1, ALDH1A3, HCP5, IKBKB, SIK2, IGLV10-67, IFNB1, TRAV13-1, ALG1, MGMT, NME1-NME2, SERINC3, TRBV7-5, DDIT4,
FERMT2, IGHD, DNASE1, HLA-DPA1, IL12RB1, LRIG2, BBC3, IGHJ3, MUC16, ADH5P2, FGD2, SNCA, CXCL8, IGHVII-1-1, PDGFB, F2RL1, LRP1B, LBP, NTSR1, IL17A, MECOM, SAA3P, ATP2A1, IFT122, DLG5,
TRBJ2-3, IL36RN, RAB27B, WASF2, MPL, ACKR4, CAMK2D, SLC9A1, LMTK1, SLC17A9, DGKE, PDE3B, CTSH, BBS7, LY6G6F, IGLV3-2, TRBJ2-1, CD81, CD3G, L1CAM, ECT2, RASGRF2, RELB, GBX2, LUC7L3,
PKM, SCAMP5, MAP4K4, PDIA2, ECE1, PAG1, DSC2, FOXD4, PFKP, PRKAR1A, SCARB1, STX4, TYROBP, UBP1, SCGB3A1, BBS9, UBD, XKR3, PSMA2, IGLV1-50, JAKMIP1, FAM3C, CTNNAL1, PSMA7, KALRN,
CD8B, SOCS7, TRIP10, CMTM8, IGLL5, BCL7B, TRGJP1, TAFA4, TROAP, TREM1, CSF1, IGHV5-78, MZF1, MCAM, IGHV3-20, MOV10, GAPT, NUMBL, COL13A1, ITPKB, RIGI, MYBPC2, NDUFS1, PDE1B, WNT2,
IFNWP15, ERCC6, IGLV4-60, FCGRT, PTPRS, NPHP1, SKIL, EEF1AKMT2, SYK, CNTNAP5, ITGA10, RBM25, IGHV7-81, PLAGL1, F7, CD36, FLRT1, RBP4, SDK1, CEACAM1, HLA-T, XG, IFNK, CXCR1, RASA1,
ROBO1, PPM1F, ADAM23, PSMB4, ITGA7, BLOC1S6, TRAIP, HAMP, CD33, AGTR1, GHRL, IFT54, EVA1A, PSMD11, HELLS, IGKV2-23, TIMD4, CD59, SLC20A1, SPACA3, TPM1, GRIK2, IGKV3OR22-2, IGLVIV-59, IGKV1-27,
MYO1E, BARX1, UACA, IGHV3-36, KIR3DL2, CDKN2C, TRBV5-3, VPS33B, ACVR1, TRBV6-7, ACVR1B, IKBKE, TRBV7-1, PCDHA11, PAK2, IGKV2-26, ZDHHC16, IGKV3-15, CDK1, GMDS, ESPL1, PROX1, OR1D2, MNDA, DAG1,
CD14, CTBP1, AQP1, RAET1L, IDO1, BCL6, COL6A6, PSMD10P2, PDCD10, SIGLEC8, MARCHF2, IFIT1, ITGB2, SLC5A9, IGLJ7, SYT1, CETN2, CCND1, RBM5, METTL13, LGALS7B, CLDN3, ZNF219, IGKV5-2, RABEP1,
CLSTN3, NEK6, SPHK1, RAC1, CDHR5, EPHA2, COLEC12, CLU, CADM2, ITGAE, NFIL3, AACS, IGHD4-17, JARID2, BLOC1S3, PCDHB12, C2CD4A, CD22, IGLV3-21, CBY1, PAK5, SKAP2, SPARC, VTCN1, XRCC3,
FREM2, TCIRG1, TIMM50, RELA, CARD17P, MSTN, TNFSF13B, IGLC2, CDH10, REG3A, CD200, IL4R, WNT3, CHRD, C2CD4C, GAS1, PAX7, IGHD5-24, CLLU1-AS1, TNFRSF25, SNX4, TEX261, XPC, DGKK, CCR4,
TRAV12-1, IFI30, NFASC, NR1H4, GRIN2A, USP33, C8G, PBXIP1, CARD11, TLR8, RIMS4, CDKN2D, LGALS3BP, CTNNBIP1, LGALS4, MDM4, IGHVIII-82, IGFBP3, TRAV7, MAP3K1, IFIT1P1, PCDHGA8, VDR, TRBJ2-2, HDAC5,
NRP1, IGKV1-33, DAPL1, PKP4, TREM2, IL7, IGLV3-13, CXCR3, CENPV, IFT80, TMBIM6, CCNB1IP1, CYP4F8, IGKV3D-25, SMPD2, UBXN1, ASPN, PCDHGA10, MAX, SERPINI1, IGHVII-74-1, GSN, CEACAM4, PLD2, PF4V1,
IGKV3D-34, CTSO, ITGAM, SAA1, IGHV3-25, NLRC4, TRBV9, NTF3, IGLVV-66, LAMA1, KLF11, CEACAMP11, GBP2, SEMA3D, EDNRB, OLR1, CAPN10, CCR8, NODAL, LY6H, SYT7, XCL2, CNR2, ITGA6, NMRK2,
CYTH1, CEACAM20, ITGA1, BOC, GDF6, ABCA1, RASGRF1, IGHV3-9, HERPUD1, TWIST2, LATS2, GADD45G, MTCP1, TRPM7, FCMR, CXCL9, LILRP1, GIPR, AP1G1, TRBV10-2, ITM2B, NFATC1, STX3, INHBC, CEBPB,
LY6G6E, IGHVII-49-1, CYTIP, RELT, LCP2, PSMB5, GPAM, IGKV2D-26, AMIGO2, GRAMD4, VCP, IL26, PRKCQ, IGKV3-7, IGLV3-22, DEFB112, IRF5, TGM2, SOCS2P2, CTAGE1, SSX2IP, CD2BP2, TEC, PROP1, IGHD6-6,
TBL1Y, IGKJ1, CXCR6, LY6E, IGKC, CDHR3, SLFNL1, TNIP1, HLA-G, CERK, MUL1, CD48, HCG4P3, TAB1, DGCR5, PTPRM, IGHV2-10, CXCL2, ACP5, PRTFDC1, LAMA4, BSG, IL17RB, PCDHB6, IGHV5-51,
IL32, CTNND1, TRGV1, ALPL, COL5A3, CTSA, G6PD, SLFN5, IGLV1-47, PI4KB, TUB, CYBA, HLA-DPB1, HLA-K, LAMB2, FOXD4L6, AKTIP, NRGN, BPI, ROCK1, KLF6, ACAN, C3orf38, STX2, DSG4,
MAPK7, MAP3K3, DAD1, SPOCK1, GPR65, TNS4, TRAV1-2, CLINT1, PDIA3, TAP2, FABP4, AGT, CMTM7, RET, CFL1, FERMT1, ACVR1C, PDCD7, FKBP11, TRBV7-4, SLFN13, HSPD1, XKR9, IL1RN, PAK1,
DOCK11, GML, RELN, ARHGAP5, SMAD1, IGHD3-9, EXOC6, TNFRSF13B, NCOA6, ITSN1, IGKV1D-37, NME3, SLIT1, RNF130, RIPK1, ERCC6L, APOC1, HPS4, MITF, TLN1, PCDHA4, WNK1, CD302, TNFRSF10C, ANOS1,
SLPI, RHOT1, CLDN4, SLC13A3, WNK2, IGHD4-23, RBPJ, IGLV4-69, MICF, INHBA, EP300, IDE, LAIR1, NCAN, NKG7, PAGE1, LIAS, LRRK2, CCL28, IGHVIII-11-1, IGHV3-50, DDIAS, SS18, PSMA6, CTNNB1,
WNT8A, LILRB4, ITIH1, IGHD3-16, SOCS3, HNMT, LIPA, DAPK1, IGKV2D-14, SNX2, ITSN2, LY9, IP6K2, IRAK2, CD83, KAT6B, CDKN1B, LRP8, B4GALNT2, CRLF2, CBR1, TNFSF12-TNFSF13, HMHB1, SCIN, MS4A2,
CDH20, HRH3, SMAD6, HSH2D, ASAH2, CD46, IGKV3D-11, STEAP2, LRIT2, SIGLEC6, AICDA, CLDN9, VPS4A, PSME2, APCS, PIM3, TRIP6, RDH10, C5AR2, ERBB3, STK38L, TRIM35, TRIB3, ARC, GJA1,
IL33R, FBLN7, TNFRSF8, MAG, GHR, ING3, FN1, ZNF148, SNX6, IGHD2-2, SLC14A1, PDLIM7, EXO1, SOX18, PCDHGB2, NEUROD1, EIF5AL1, TKTL1, CCR2, NRG3, HLA-DRA, FLNA, TRIAP1, CD300E, TRAFD1,
PHLDA3, KLRF1, USP20, CEACAMP4, BAG5, CEACAM8, CD79A, IGHVIII-5-1, NCKAP1, TNNI2, ANKRD54, SYNRG, STXBP5, DENND1A, KIR3DX1, PKHD1, PCLO, PSME1, STEAP4, DAXX, HRAS, THOP1, TREML3P, EMILIN1, IFT81,
BIVM, PNN, IGLJ5, PLCD4, IGSF9, CFHR5, GYPC, PDCD1, EIF5A, CEACAM5, CTNND2, FOXC1, DCC, TRAV8-3, PGGT1B, HLA-W, IGKV2D-24, UNG, NFKB2, SYVN1, LRP5L, MAPK8IP2, ADAMTS1, PELI1, DOCK9,
DEFB4B, IL38, IFNAR1, BTG4, TLR12P, RAB5B, RSPH10B2, TRBV5-5, APOB, NTN1, ITGAX, HCFC2, HCG24, EID2, FNTA, TGFBRAP1, IFI27L1, IGHVIII-13-1, CLN8, GDF5, TRAV8-5, PLXNC1, SEMA3F, ATOH1, PIWIL4

Gene set: 20460173-ImmPortComprehensiveListofImmune-RelatedGenes
Study: PMID:20460173
Link: http://genesigdb.org/genesigdb/signaturedetail.jsp?signatureId=20460173-ImmPortComprehensiveListofImmune-RelatedGenes
